# Tenofovir

Organism: Homo sapiens
Source: DSigDB
Evidence: text mining of abstracts

Genes named with it (35):
- ABCC2 (ATP binding cassette subfamily C member 2): PMID 22955427, 24788661, 24067562, 24413260, 24413260
- ABCG2 (ATP binding cassette subfamily G member 2 (JR blood group)): PMID 24310499, 24413260, 24413260, 22850510, 23856525
- ACKR5 (atypical chemokine receptor 5): PMID 22155915, 22391529, 22391529, 23029197, 20009917, 20009917
- AGRP (agouti related neuropeptide): PMID 24586882, 23782476, 20672993, 22675613, 22820612, 21569325
- ALB (albumin): PMID 22413854, 22252805, 22533106, 25021770, 22592586, 22883485
- BTF3P11 (basic transcription factor 3 pseudogene 11): PMID 24722774, 22024522, 22849962, 22333484, 24525466, 20009917
- CCR5 (C-C motif chemokine receptor 5): PMID 24289800, 21203568, 22226641, 23403432, 23973733, 21835801
- CD4 (CD4 molecule): PMID 21998703, 22784037, 22362152, 21799928, 21690627, 21706942
- CD53 (CD53 molecule): PMID 21292495, 20516569, 23359331, 22635416, 23972039, 24587275
- CD8A (CD8 subunit alpha): PMID 22193343, 22820612, 21487250, 22805180, 21305387, 24525466
- CDT1 (chromatin licensing and DNA replication factor 1): PMID 22955427, 24788661, 24310499, 24310499, 24310499, 24413260
- CEACAM1 (CEA cell adhesion molecule 1): PMID 24460797, 20828304, 22024522, 22849962, 22333484
- CST3 (cystatin C): PMID 24275255, 24275255, 21992924, 22883485, 20978396, 22716111
- CYGB (cytoglobin): PMID 23687222, 24065329, 23111422, 20040702, 23210255
- CYP2B6 (cytochrome P450 family 2 subfamily B member 6): PMID 23687222, 23111422, 22759796, 23254426, 23254426, 24359841
- FGF23 (fibroblast growth factor 23): PMID 22462533, 22462533, 21185214, 21185214, 23195673, 23195673
- HK1 (hexokinase 1): PMID 20921221, 21403643, 23896476, 23196129, 23856525, 23856525
- HLP (hyperkeratosis lenticularis perstans): PMID 23616950, 23687222, 23963204, 20040702, 24584107, 23210255
- HYCC1 (hyccin PI4KA lipid kinase complex subunit 1): PMID 23935314, 23298548, 21497740, 24984335, 21494071
- ICAM1 (intercellular adhesion molecule 1): PMID 21294867, 22155915, 22301072, 21970555, 20009917, 20009917
- IFNA1 (interferon alpha 1): PMID 22362152, 22195605, 23701022, 23286859, 22781225, 21452542
- IFNA17 (interferon alpha 17): PMID 24868322, 23286859, 24984329, 23849851, 21199525
- IL6 (interleukin 6): PMID 20647907, 23274788, 23985706, 23985706, 24457633, 21294867
- INS (insulin): PMID 23195671, 21709570, 21320923, 23636286, 24637543, 20009917
- ITIH4 (inter-alpha-trypsin inhibitor heavy chain 4): PMID 21637113, 21501631, 21802104, 22083481, 22264046, 23593565
- NLRP2 (NLR family pyrin domain containing 2): PMID 21606537, 21992924, 24384588, 22592092, 24947533, 22398568
- OPTN (optineurin): PMID 20921308, 20921308, 23274788, 24205323, 24310499, 24457633
- PLXNA3 (plexin A3): PMID 24040241, 21785318, 22971050, 24922479, 23724653
- PRDX2 (peroxiredoxin 2): PMID 24384588, 24310499, 23856525, 21126959, 24637543, 23204164
- PTH (parathyroid hormone): PMID 23436922, 23031418, 22462533, 22112601, 20672993, 22984574
- RAPGEF5 (Rap guanine nucleotide exchange factor 5): PMID 23844521, 19838127, 24275255, 21566114, 21860787, 24052632
- SRY (sex determining region Y): PMID 24223203, 21632769, 23118869, 23764624, 23111578, 22067069
- TAF8 (TATA-box binding protein associated factor 8): PMID 21965435, 20955704, 21078938, 21205143, 23935482, 24372662
- TNF (tumor necrosis factor): PMID 20595631, 22024522, 22024522, 24205323, 22293126, 20009917
- VCAM1 (vascular cell adhesion molecule 1): PMID 21294867, 22293126, 22155915, 24525466, 20009917
